egg laying variant WBPhenotype:0000640
Caenorhabditis elegans, WormEnrichr library RNAi Phenotypes WormBase 2018

Set type: genes associated with a phenotype

Genes (284):
lin-59, skp-1, nex-3, rml-4, mlc-3, H41C03.1, dcn-1, elb-1, egl-30, wrn-1, aff-1, B0025.5, hlh-32, arx-5, hlh-28, F33H2.2, egl-45, gpb-1, fat-2, let-526, M03F4.6, C52B11.4, rhgf-1, mdt-4, egl-26,
ifb-1, egl-19, sgk-1, ipgm-1, spp-3, ifa-3, Y55D5A.1, fat-6, C37H5.5, sod-1, sur-6, Y41D4B.4, fat-7, dpy-7, hlh-31, lin-3, him-4, unc-39, pen-2, kin-1, snfc-5, lin-14, unc-78, csn-2, dnj-8,
egl-15, catp-3, bus-24, myrf-1, wnk-1, acn-1, ZK1127.5, pph-4.1, hbl-1, cogc-4, Y39A1A.22, his-65, unc-40, ZK262.8, kle-2, sqv-2, ptc-2, gon-14, ivph-3, elt-1, sbp-1, nssp-79, T08B2.11, arp-11, T01B7.5,
ubc-9, mrp-6, toc-1, mdt-17, hop-1, lin-12, vit-5, nipi-3, aldo-2, lin-35, egl-27, syd-9, rho-1, subs-4, B0207.6, srrt-1, fox-1, Y47G6A.15, snrp-40.2, egl-5, asd-2, hlh-8, rnp-6, trpp-8, F31F4.1,
lin-42, gsto-1, sups-1, glb-12, wapl-1, hlh-29, bed-3, egl-43, ula-1, lido-18, F37B12.1, unc-73, C25A11.10, csnk-1, ent-2, gsp-2, imp-2, krr-1, lev-11, pat-2, rbm-25, pax-3, emb-4, nhr-23, dpy-11,
gsa-1, snrp-200, gpa-12, C15A11.2, unc-62, sos-1, eff-1, oac-46, Y51H7C.41, lin-29, nsy-4, spd-1, sdz-24, C05C8.5, dmd-5, vit-4, D1046.2, ssb-1, sem-4, tni-1, C29F9.12, hlh-17, skr-2, prp-40, bar-1,
pnk-4, sma-1, nasp-1, gon-4, dre-1, rack-1, let-716, ccb-1, gtnt-39, elo-5, ile-2, K08C9.7, cyk-1, cnd-1, fkh-6, dpy-27, F29B9.5, arx-4, smk-1, zyg-9, C39B10.1, Y57E12AL.1, arl-5, C26D10.7, egl-13,
nifk-1, wve-1, C26B9.3, npp-2, heri-1, sox-2, mig-10, C25A11.2, frh-1, sdha-1, rege-1, rfl-1, unc-61, hil-1, trcs-1, pph-4.2, sop-2, hst-2, lin-52, ast-1, cbp-2, dpy-26, ZK546.19, cki-1, rbm-34,
repo-1, goa-1, rhy-1, coq-1, ain-1, scpl-1, dcr-1, pbs-6, snrp-27, ceh-20, unc-95, elp-1, T09B9.1, elo-2, lin-28, cyc-1, his-66, tfg-1, atx-2, wdr-23, vab-23, nol-10, fnta-1, tra-4, Y41D4B.11,
ulp-4, F34H10.1, lin-39, dpy-22, C36E6.2, mig-5, nhr-25, col-35, rpa-2, ptc-1, C03A7.2, unc-47, sec-10, F36A2.3, etr-1, ref-2, vgln-1, C18E3.4, dab-1, dpy-8, gmd-2, sur-2, unc-59, lin-40, clr-1,
mab-31, hpo-11, puf-12, pad-2, mtm-3, eif-4A3, mom-5, pes-8, pry-1, mrps-23, sdha-2, F21H12.3, unc-86, ftt-2, mlc-2, oac-54, ZK688.9, R08F11.1, ent-1, abtm-1, grdn-1, abi-1, sart-3, aph-2, adsl-1,
vit-3, mlc-1, ppfr-4, uba-2, zyg-12, unc-15, rol-6, fzr-1, txdc-9
